# GCUCAUG

Organism: Homo sapiens
Source: miEAA, miRBase Seed family mature

microRNAs (1):
hsa-miR-6847-3p
